GO term: intermediate conductance calcium-activated potassium channel activity
Species: Canis lupus familiaris
Database: Gene Ontology annotations
Description: Enables the transmembrane transfer of potassium by a channel with a unit conductance of 20 to 85 picoSiemens that opens in response to stimulus by internal calcium ions. Intermediate conductance calcium-activated potassium channels are more sensitive to calcium than are large conductance calcium-activated potassium channels. Transport by a channel involves catalysis of facilitated diffusion of a solute (by an energy-independent process) involving passage through a transmembrane aqueous pore or channel, without evidence for a carrier-mediated mechanism.
Identifier: GO:0022894
Synonyms: IK calcium-activated potassium channel activity; IK KCa channels; intermediate conductance KCa channels
Parent terms: is a calcium-activated potassium channel activity
Aspect: molecular function
Evidence codes: IEA electronic annotation

Genes annotated directly (1):
- KCNN4 (potassium calcium-activated channel subfamily N member 4): enables, IEA
